MLXIPL (MLX interacting protein like)
Homo sapiens, ChEA3 tissue library, lung

Content: genes co-expressed with the factor in samples of this tissue

Co-expressed genes (300):
AGMAT, MTND1P10, MTND4P30, BNIP3P28, AC093698.1, CYB5R2, CTB-167G5.6, TXNRD2, AC016712.1, ADAM1B, TMEM213, SLC17A7, FUT2, CTD-2542C24.2, MTCO1P25, PCDHA9, AP006285.1, AP006285.2, AL353898.1, B3GALT1, ZNF774, KCNA7, TCTN2, PLIN5, NEK2,
PIWIL2, RP11-307O1.1, AC004129.9, NDE1P2, RPL9P7, CCZ1, CDH18, PKD2L2, RP11-627K11.1, CIBAR1P2, BCRP2, RP11-507M3.1, RP11-775L16.1, CEACAM19, ZNF157, RP11-551L14.4, RPL23AP61, RP11-738O11.13, SLC19A4P, MTCO1P2, RP5-1174J21.1, RP11-289I10.2, MRPS5, RP11-365F18.3, MKRN2OS,
RP11-730A19.5, NDST4, METTL15, RIC3, SLC12A3, MGAT4EP, CDH7, CTD-3006G17.2, ALDH16A1, SOCS7, AC007387.2, RGR, NOTO, FAM180B, DEFB133, RPS3P1, RP11-97F8.1, AC080002.1, RP11-585K6.2, PDZD7, ZNF736P1Y, RP11-339B9.1, ZIK1P1, TMEM105, QPCTL,
AC027612.1, HNRNPA1P3, AC007325.1, TRMT112P1, BNIP3P1, RPL23AP17, PMP2, RP11-113K21.1, SPDYE10, ZNF665, HSPE1P2, ETF1P2, PTCHD3P2, ANKRD23, CDH12, PLA2G2C, RP11-298A10.1, AL353662.1, RP5-882O7.1, RPL29P12, AC008759.1, MAGEB3, AC073072.7, RPL32P33, SLC35E2A,
SLC4A1APP1, HSPE1P27, SLC10A1, COX4I1P2, CCNB3P1, CTD-2623N2.3, KLF2P1, NUCLEOLINP1, ERVMER34-1, ZNF20, NR1I3, AC066692.3, GLRA3, CCL28, RP11-485M7.1, XRCC6P1, CDIN1, MAP3K15, AL596220.1, TIPE3, SMCO1, PCBD2, RPL23AP15, AC069542.1, CFAP96,
ATP1A4, MS4A5, ANKLE2, NDUFA7, ZNF580, RP11-44D5.1, ZRSR2, RNF222, PAX4, LGI1, GRID1, DNAJC27, AC131263.1, XPNPEP3, RP11-218F4.2, LRRC43, RP5-1198O20.5, ZNF713, NECTIN4-AS1, HSCB, MPST, IHO1, RP11-382D8.5, CYP8B1, ACSL6,
FAM178B, RP11-257K9.8, TTPA, CH17-333M13.1, GPX6, CTD-2036J7.1, STAP2, UNC119, GALNTL5, FBXO44, ABCG5, ARHGAP42P5, RPS6P20, RPL7AP10, SSX7, SLC22A24, FGF22, RPL23AP78, SEMA5A, RDM1, CWC25, RP11-567M21.3, FBXL18, AC005176.2, RP11-760D2.13,
PLA2G2D, CYP1A2, RPL23AP41, FBXW10, FITM2, MTND2P12, CA14, RP11-252A24.2, AC087163.2, RP13-580B18.1, CTD-2521M24.13, ZNF285, ZNF383, PIWIL1, MAP1LC3C, DIRAS2, HGFAC, CRX, RPL9P28, RP11-33O4.2, CTD-2014N11.1, RMC1, AL354828.2, CCDC62, PROSER3,
SLC27A5, USP9YP3, METTL2B, PDCD6IPP2, PPP5D1P, RP4-701O16.5, PLEKHD1, CD160, RP11-12A20.7, CATSPERG, ZBTB3, RP11-544A12.5, RP11-466F5.6, LCE1A, AC004967.7, CACNG1, PDILT, RP11-744K17.8, LINC02210, SLC23A3, TUBGCP4, CHST6, MYH7B, EIF5AP4, RPL10P3,
OFD1P6Y, MYT1L, TERF2, STIL, PNLIPRP1, AC004824.1, AC004824.2, FADS6, AC073072.1, C2orf81, LTB4R2, SLC36A3, GUSBP3, ZNF530, LRMDA, PSG6, NSMCE1, TLCD3B, RIMS2, MED18, CATIP, RP11-114G11.3, AS3MT, SAG, RPL24P2,
RPS8P6, EVX2, EI24, SCN3B, MCRIP2P1, AC012454.4, TAF8, SULT2A1, C1orf167, GPR26, HECW1, IGKV1D-42, TMED5, SPDYE11, LAIR2, TSEN2, RP11-156G14.6, SPDYE9, TAS2R13, NIFKP4, TMCO2, KRABD5, ODCP, RP11-198M15.1, CLEC3A,
AC005178.1, RP11-231P20.2, AC110926.4, ZNF707, PCF11, RP11-1094M14.1, ZNF716, VSTM2B, FAM27D1, FOXL2NB, IGHVII-20-3, RP11-151F5.2, C17orf75, MTRNR2L2, VENTXP4, ART3, RP11-44F14.1, DGKB, MAN1C1, RP3-369A17.2, CSPG5, GTF2IRD1, HNRNPA3P5, ZNF674, CLBA1
